Organism: Homo sapiens
Source: Harmonizome dataset DrugBank Drug Targets
Set type: drug
Association: protein-drug associations by manual literature curation
Measurement: association by literature curation

Genes (57):
ABCB1, ADRA1A, ADRA1B, ADRA2A, ADRA2B, ADRA2C, ADRB1, ADRB2, ADRB3, ALB, CHRM1, CHRM2, CHRM3, CHRM4, CHRM5, CYP1A2, CYP2C19, CYP2C9, CYP2D6, CYP3A4, DRD1, DRD2, DRD3, DRD4, DRD5,
FMO3, GABRA1, GABRA2, GABRA3, GABRA4, GABRA5, GABRA6, GABRB1, GABRB2, GABRB3, GABRD, GABRE, GABRG1, GABRG2, GABRG3, GABRP, GABRQ, HRH1, HRH2, HRH4, HTR1A, HTR1B, HTR1D, HTR1E, HTR2A,
HTR2B, HTR2C, HTR3A, HTR5A, HTR6, HTR7, ORM1

Set: Olanzapine
A benzodiazepine that has formula C17H20N4S. (Chemical Entities of Biological Interest Ontology, CHEBI_7735)
Link: http://www.drugbank.ca/drugs/DB00334
